Organism: Homo sapiens
Source: Rat Genome Database disease ontology annotations
Evidence codes: EXP inferred from experiment; IAGP association of genotype and phenotype; ISO sequence orthology

Genes annotated directly (52):
- HUWE1 (HECT, UBA and WWE domain containing E3 ubiquitin protein ligase 1): IAGP from ClinVar PMID:25741868
- CC2D2A (coiled-coil and C2 domain containing 2A): IAGP from ClinVar PMID:19574260
- FREM2 (FRAS1 related extracellular matrix 2): IAGP from ClinVar PMID:25741868
- IDUA (alpha-L-iduronidase): IAGP from ClinVar PMID:11735025
- CPT2 (carnitine palmitoyltransferase 2): IAGP from ClinVar PMID:25741868
- QARS1 (glutaminyl-tRNA synthetase 1): IAGP from ClinVar PMID:25741868
- COL1A2 (collagen type I alpha 2 chain): IAGP from ClinVar PMID:11288717
- NAA15 (N-alpha-acetyltransferase 15, NatA auxiliary subunit): IAGP from ClinVar PMID:25741868
- EHMT1 (euchromatic histone lysine methyltransferase 1): IAGP from ClinVar PMID:25741868
- RIN2 (Ras and Rab interactor 2): IAGP from ClinVar PMID:25741868
- GNPTAB (N-acetylglucosamine-1-phosphate transferase subunits alpha and beta): IAGP from ClinVar PMID:25741868
- IPO8 (importin 8): IAGP from ClinVar PMID:25741868
- GLI3 (GLI family zinc finger 3): IAGP from ClinVar PMID:25741868; IAGP from ClinVar PMID:28492532
- SOX11 (SRY-box transcription factor 11): IAGP from ClinVar PMID:25741868
- EHMT2 (euchromatic histone lysine methyltransferase 2): IAGP from ClinVar PMID:25741868
- SETD5 (SET domain containing 5): IAGP from ClinVar PMID:25741868
- NSD1 (nuclear receptor binding SET domain protein 1): IAGP from ClinVar PMID:25741868
- CEP290 (centrosomal protein 290): IAGP from ClinVar PMID:25741868
- NOTCH2 (notch receptor 2): IAGP from ClinVar PMID:25741868
- GRIN2B (glutamate ionotropic receptor NMDA type subunit 2B): IAGP from ClinVar PMID:25741868
- MEGF8 (multiple EGF like domains 8): IAGP from ClinVar PMID:25741868
- TRPS1 (transcriptional repressor GATA binding 1): IAGP from ClinVar PMID:11112658
- TNXB (tenascin XB): IAGP from ClinVar PMID:25741868
- SLC2A10 (solute carrier family 2 member 10): IAGP from ClinVar PMID:16550171
- KMT5B (lysine methyltransferase 5B): IAGP from ClinVar PMID:25741868
- FBXL4 (F-box and leucine rich repeat protein 4): IAGP from ClinVar PMID:23993193; IAGP from ClinVar PMID:25741868
- TRPM4 (transient receptor potential cation channel subfamily M member 4): IAGP from ClinVar PMID:21887725
- SKI (SKI proto-oncogene): IAGP from ClinVar PMID:23023332
- FGFR1 (fibroblast growth factor receptor 1): ISO PMID:21238647
- ABL1 (ABL proto-oncogene 1, non-receptor tyrosine kinase): IAGP from ClinVar PMID:25741868
- PLOD1 (procollagen-lysine,2-oxoglutarate 5-dioxygenase 1): IAGP from ClinVar PMID:25741868
- SOS1 (SOS Ras/Rac guanine nucleotide exchange factor 1): IAGP from ClinVar PMID:17143282; IAGP from ClinVar PMID:17143285
- KCNA1 (potassium voltage-gated channel subfamily A member 1): IAGP from ClinVar PMID:23349320
- ABCC9 (ATP binding cassette subfamily C member 9): IAGP from ClinVar PMID:22608503
- CHD7 (chromodomain helicase DNA binding protein 7): IAGP from ClinVar PMID:25741868
- LTBP4 (latent transforming growth factor beta binding protein 4): IAGP from ClinVar PMID:25741868
- KDM5B (lysine demethylase 5B): IAGP from ClinVar PMID:25741868
- ATN1 (atrophin 1): IAGP from ClinVar PMID:30827498
- WWOX (WW domain containing oxidoreductase): IAGP from ClinVar PMID:16199547
- METTL23 (methyltransferase 23, arginine): IAGP from ClinVar; IAGP from ClinVar PMID:25741868
- UTP20 (UTP20 small subunit processome component): IAGP from ClinVar PMID:25741868
- FGFR2 (fibroblast growth factor receptor 2): ISO PMID:21238647
- PCSK5 (proprotein convertase subtilisin/kexin type 5): EXP from CTD PMID:18519639
- DNMT1 (DNA methyltransferase 1): IAGP from ClinVar PMID:28492532
- TGFB2 (transforming growth factor beta 2): IAGP from ClinVar PMID:22772368
- ACTL6A (actin like 6A): IAGP from ClinVar PMID:25741868
- OCRL (OCRL inositol polyphosphate-5-phosphatase): IAGP from ClinVar PMID:21031565
- MID1 (midline 1): IAGP from ClinVar PMID:25741868
- SALL1 (spalt like transcription factor 1): IAGP from ClinVar PMID:28492532
- OTOGL (otogelin like): IAGP from ClinVar PMID:25741868
- HBB (hemoglobin subunit beta): IAGP from ClinVar PMID:11830454
- CHRNA7 (cholinergic receptor nicotinic alpha 7 subunit): EXP from CTD PMID:22473653

Genes annotated directly: IAGP from ClinVar (10):
- BRPF1 (bromodomain and PHD finger containing 1)
- AFF2 (ALF transcription elongation factor 2)
- MT-CO1 (mitochondrially encoded cytochrome c oxidase I)
- CIC (capicua transcriptional repressor)
- PIBF1 (progesterone immunomodulatory binding factor 1)
- SOX9 (SRY-box transcription factor 9)
- UBE2A (ubiquitin conjugating enzyme E2 A)
- PIK3CA (phosphatidylinositol-4,5-bisphosphate 3-kinase catalytic subunit alpha)
- FAT4 (FAT atypical cadherin 4)
- KMT2A (lysine methyltransferase 2A)

Further genes annotated to more specific terms (6):
- MTOR (mechanistic target of rapamycin kinase)
- PIK3R2 (phosphoinositide-3-kinase regulatory subunit 2)
- CCDC40 (coiled-coil domain 40 molecular ruler complex subunit)
- HMGN2 (high mobility group nucleosomal binding domain 2)
- PIK3R1 (phosphoinositide-3-kinase regulatory subunit 1)
- PITX2 (paired like homeodomain 2)

Disease: umbilical hernia
A intestinal disease characterized by the protrusion by part of the intestine though an opening in the abdominal muscles.
Identifier: DOID:0060321
Synonyms: umbilical hernias
Parent terms: is a Infant, Newborn, Diseases; is a Ventral Hernia
Child terms with annotated genes: Axenfeld-Rieger syndrome type 1 (2); Smith-Kingsmore Syndrome (4)
